hsa-miR-194
Homo sapiens, Harmonizome dataset TargetScan Predicted Conserved microRNA Targets

Link: http://www.targetscan.org/cgi-bin/targetscan/vert_70/targetscan.cgi?mirg=hsa-miR-194
Set type: microRNA
Association: target gene-microRNA associations predicted using conserved miRNA seed sequences
Measurement: association by computational motif search

Genes (366):
GOT2, LUC7L3, TRPS1, LRRFIP1, ATP6V1H, CHD1, CXCL3, TMED5, KHDRBS2, HOOK3, SLC1A3, BNIP2, MIDEAS, MAP7D3, GYG1, FSCN3, HBEGF, ITPKB, ACHE, ARHGAP21, TAF4, SALL1, NUDC, C21orf91, RAB38,
PITPNM2, ERGIC2, RSBN1L, KMT5A, AGK, THBS1, PHLDA1, MLKL, FBXW7, TRAF6, SEPHS1, FMR1, SUMO2, MID1IP1, TTC7B, DACH1, SYT4, SS18, TRIP12, FAM133B, SLTM, TMEM87A, SLC7A5, TRIM23, ACVR2B,
NRN1, PPFIBP1, LIMCH1, NAA15, WAPL, ACBD3, SETD5, RELL1, ASAP1, EPC2, SNAP91, TRAPPC8, ARID2, CUL4B, ATP6V1F, PTGIS, ZNF25, ZNF202, RAB13, UBR3, CNOT10, STX16, MRPL35, CHD6, MAMDC2,
TSPAN7, ITSN1, FOXA1, BTBD7, SDC4, LSAMP, KITLG, CLCN5, SOCS2, TMEM150C, PARVA, XPNPEP3, SOX5, SAMTOR, ZFHX3, GMFB, NACC2, SIX5, GRHL2, KCND2, DNAJC18, BAG4, KIAA1210, CRK, TJAP1,
SLC40A1, PTPN12, TRIM9, EPHA5, SH3BGRL2, MIA2, SPCS2, PHKA1, SLC30A8, DCUN1D4, ANO1, SUFU, TMEM260, PAN3, LIN52, MEIS2, TLN2, CASK, PGM3, CTDSPL2, CSNK1D, HNF1B, PRKAR1A, TAOK1, CHD4,
DSTYK, CNTNAP2, IGSF11, BCKDHA, SGCE, TUSC3, ZFYVE9, PRSS53, RBX1, PIP4K2B, ADAM22, TTI2, DEPDC1B, C1orf21, RYBP, YTHDF1, MIA3, EVC2, SLC12A6, SNX1, GMEB2, MAP2, VAPA, NWD2, RAB6B,
RUNX3, FKBP6, GLIS3, ACVR1, KLF12, GRHL3, TMEM43, ANGPTL1, DIRAS2, AFF3, PPP2R2C, BBS12, KLF15, STAT5B, ZNF532, HS3ST2, KDM5B, PTPRD, PDE4D, DUSP9, LPIN2, IGF1R, PHF1, SLC30A1, NECTIN4,
SNX29, EIF4E3, FBRS, RNLS, TMED9, ACADSB, AKAP5, ZNF395, MGAT4A, ERBB4, LHX1, PLCH1, ANKFY1, BMPR1B, LHX6, ADGRL2, JMJD1C, RFFL, SMURF1, PHKB, SPPL3, CAMK2G, RALGPS1, ELL, SSH2,
FLRT2, HELZ, DHX15, IL10, GCH1, SRGAP1, KCTD8, MOSMO, SYVN1, FYTTD1, RARA, BICD2, CCDC85C, SAMD4A, RPRD1B, MINDY2, GJB1, PMEPA1, PAFAH1B1, BCLAF1, HMG20A, TMEM263, TAFA5, PAIP2, NR2F2,
PRR7, ARHGAP24, OPCML, FXR1, NRP1, OTP, PANK3, TRAF4, KCMF1, RHEB, MEF2C, FGFR3, MSI1, NETO1, ARHGAP12, MAP4K4, GIPC1, DCUN1D5, CNR1, GLI3, CLASP1, PDGFA, MITF, CENPP, SENP5,
E2F3, FAM117B, PSME3, PFN2, MYRIP, SDAD1, ZFHX4, REV3L, CHD9, FAM167A, ZFAND5, DENND5B, ARID4A, PHF21A, ID4, TBC1D30, FZD4, ELMOD1, CLLU1, SLC25A30, MAP3K3, AQP3, SP3, SOX6, MAPK1,
ATF7, DNMT3A, BHLHE41, PRTG, CEP350, KMT2C, ATP6V1G1, PAPOLG, SOX17, KDM5A, FHIP2A, SATB1, DYRK1A, DCBLD2, TMEM181, TCF7L2, TRHDE, MYRF, NSL1, SET, NCBP3, FZD5, NANP, EYA4, KDM7A,
ENAH, KCNJ11, GSPT1, EFNB2, GIGYF1, ARK2N, ZNF652, NRIP1, PAK2, UBR5, CSNK2A1, KPNA1, MIB1, UBE2W, RAP2B, FBXW2, FOXO1, PRDM16, SLC8A1, AKT2, GNG2, TRA2B, EXOC5, NFAT5, TEAD1,
SLC10A7, GDF6, SEMA6A, SEPTIN11, OTULIN, QKI, SHANK2, LCOR, RALGAPB, SSPN, CBX5, NSD1, APPBP2, ONECUT2, MAP3K2, SAMD8, PPARGC1A, UBN2, IL6ST, ZIC1, NAA50, SNX22, RBBP4, NUDT4, CA5B,
CTDSPL, ARHGAP5, SPATA13, TLL1, TENT4B, RAB3B, TFRC, HYCC2, MGLL, SYNPO2, TNPO1, AFF1, ZNF516, MCTS1, BCAT1, MEX3A
